Organism: Homo sapiens
Source: MSigDB 2026.2.Hs, GO biological process

Members (32):
ABL1 ABL2 ADAM10 ADAM17 ADAM8 AIF1 APP ASCL2 CCL20 CCL21 CCL5 CCR2 CXCL10 CXCL12 CXCL13 DOCK8 FADD ITGA4 ITGB3 LGALS9 OXSR1 P4HB PYCARD RHOA S100A7
SPN STK39 TMEM102 TNFRSF14 WNK1 WNT5A XCL1

Gene set: GOBP_POSITIVE_REGULATION_OF_T_CELL_MIGRATION
positive regulation of T cell migration
Exact source: GO:2000406
